microRNA set: response to toxic substance
Species: Homo sapiens
Database: miEAA, miRPathDB GO Biological process mature

microRNAs (45):
hsa-let-7c-5p, hsa-miR-1-3p, hsa-miR-1179, hsa-miR-125a-5p, hsa-miR-125b-5p, hsa-miR-126-3p, hsa-miR-135a-5p, hsa-miR-138-5p, hsa-miR-143-3p, hsa-miR-145-5p, hsa-miR-146a-5p, hsa-miR-1471, hsa-miR-153-3p, hsa-miR-155-5p, hsa-miR-17-3p, hsa-miR-184, hsa-miR-196a-5p, hsa-miR-199a-3p, hsa-miR-199a-5p, hsa-miR-200a-3p, hsa-miR-200b-3p, hsa-miR-200c-3p, hsa-miR-203a-3p, hsa-miR-206, hsa-miR-223-3p,
hsa-miR-23a-3p, hsa-miR-23b-3p, hsa-miR-27a-3p, hsa-miR-29a-3p, hsa-miR-29b-3p, hsa-miR-29c-3p, hsa-miR-339-3p, hsa-miR-33a-5p, hsa-miR-33b-5p, hsa-miR-34a-5p, hsa-miR-34c-5p, hsa-miR-369-5p, hsa-miR-429, hsa-miR-451a, hsa-miR-490-5p, hsa-miR-6074, hsa-miR-708-5p, hsa-miR-9-5p, hsa-miR-935, hsa-miR-96-5p
